Organism: Mus musculus
Source: miEAA, miRPathDB GO Biological process mature

microRNAs (1):
- mmu-miR-1949

microRNA set: substrate adhesion-dependent cell spreading
